Organism: Homo sapiens
Source: Enrichr library DSigDB
Set type: genes related to a drug: targets, kinase assay hits, perturbation signatures and literature links
Resource: http://tanlab.ucdenver.edu/DSigDB/DSigDBv1.0/

Genes (21):
- ASNS (asparagine synthetase (glutamine-hydrolyzing))
- CCNA2 (cyclin A2)
- CCNE2 (cyclin E2)
- CD74 (CD74 molecule)
- CYP1A1 (cytochrome P450 family 1 subfamily A member 1)
- CYP1A2 (cytochrome P450 family 1 subfamily A member 2)
- CYP1B1 (cytochrome P450 family 1 subfamily B member 1)
- CYP3A4 (cytochrome P450 family 3 subfamily A member 4)
- DDIT3 (DNA damage inducible transcript 3)
- DEPDC1 (DEP domain containing 1)
- DRD3 (dopamine receptor D3)
- E2F8 (E2F transcription factor 8)
- H1-5 (H1.5 linker histone, cluster member)
- KIF11 (kinesin family member 11)
- MAP3K3 (mitogen-activated protein kinase kinase kinase 3)
- MMP7 (matrix metallopeptidase 7)
- SLC6A9 (solute carrier family 6 member 9)
- TDP1 (tyrosyl-DNA phosphodiesterase 1)
- TMEM116 (transmembrane protein 116)
- TRIB3 (tribbles pseudokinase 3)
- TXNIP (thioredoxin interacting protein)

Set: Nobiletin CTD 00000424
